Organism: Xenopus tropicalis
Source: Alliance of Genome Resources disease annotations
Evidence codes: IEA electronic annotation

Associated genes (1):
- ak1 (adenylate kinase 1): implicated via orthology, IEA based on AK1 (Hsa)

Disease: congenital nonspherocytic hemolytic anemia 3
A congenital nonspherocytic hemolytic anemia that has material basis in homozygous or compound heterozygous mutation in the AK1 gene on chromosome 9q34.
Identifier: DOID:0051004
Synonyms: ADENYLATE KINASE DEFICIENCY; CNSHA3; Hemolytic Anemia due to Adenylate Kinase Deficiency
Parent terms: is a autosomal recessive disease; is a congenital nonspherocytic hemolytic anemia
